Endometriosis
Homo sapiens, Comparative Toxicogenomics Database

Identifier: MESH:D004715

Marker or mechanism genes (162):
- ABCC4: PMID 25446850
- ABCC9: PMID 20864642
- ABI3BP: PMID 20864642
- ACTA2: PMID 20864642
- AKR1B1: PMID 25446850
- AKR1C1: PMID 21232532
- AKR1C2: PMID 21232532
- AKR1C3: PMID 21232532, 25446850
- ANKH: PMID 20864642
- ANKRD1: PMID 20864642
- ANO4: PMID 20864642
- AREG: PMID 20864642
- ARHGAP28: PMID 20864642
- ARNT: PMID 22138541
- BMP7: PMID 21063030
- BRD8: PMID 22138541
- C1R: PMID 20864642
- CCL1: PMID 30579999
- CCL11: PMID 30579999
- CCL22: PMID 30579999
- CCNE2: PMID 20864642
- CD226: PMID 20864642
- CD55: PMID 21063030
- CDKN2B-AS1: PMID 20601957
- CFD: PMID 21063030
- CLDN1: PMID 20864642
- CNIH3 (cornichon family AMPA receptor auxiliary protein 3): PMID 20864642
- CNR1: PMID 20864642
- COPS2: PMID 22138541
- CPM: PMID 20864642
- CXCL13: PMID 30579999
- CXCL14: PMID 21063030
- CXCL9: PMID 30579999
- CYB5A: PMID 20864642
- CYP19A1: PMID 18815356, 21958689
- CYP26A1: PMID 21063030
- DCSTAMP: PMID 20864642
- DDX5 (DEAD-box helicase 5): PMID 22138541
- DEPP1 (DEPP autophagy regulator 1): PMID 20864642
- DICER1: PMID 21063030
- DIO2 (iodothyronine deiodinase 2): PMID 21063030
- DKK1: PMID 21063030
- DUSP1: PMID 21063030
- EGFR: PMID 21063030
- ELAVL1 (ELAV like RNA binding protein 1): PMID 20889954
- ENPP1: PMID 20864642
- ERRFI1: PMID 20864642
- ESR2: PMID 17625110
- FAM180A: PMID 20864642
- FBLN1: PMID 20864642
- FBN1: PMID 21063030
- FKBP5: PMID 20864642
- FMO2: PMID 20864642
- FOS: PMID 23284138
- FOXO1: PMID 21063030
- GPX3: PMID 20864642, 21063030
- GREB1: PMID 23104006
- HBEGF: PMID 20864642
- HDAC1: PMID 22138541
- HDAC2: PMID 22138541
- HERC5: PMID 20864642
- HLA-DPB1 (major histocompatibility complex, class II, DP beta 1): PMID 17956852
- HS3ST3B1: PMID 20864642
- HSD17B1: PMID 18815356
- HSD17B2: PMID 18815356, 21232532
- IDO1: PMID 21063030
- IFIT1: PMID 20864642
- IFNGR1: PMID 21063030
- IGF1: PMID 21063030
- IGFBP1: PMID 20864642
- IGFBP6 (insulin like growth factor binding protein 6): PMID 21063030
- IHH: PMID 21063030
- IL10: PMID 30579999
- IL15: PMID 21063030
- IL1R1: PMID 20864642, 21063030
- IL7R: PMID 20864642
- IMPA2: PMID 20864642
- ITGA2: PMID 20864642
- ITGB1: PMID 21063030
- ITGB3BP: PMID 22138541
- ITGB8: PMID 20864642
- KLF13: PMID 21063030
- KLF9: PMID 21063030
- KRAS: PMID 23284138
- LAMB1: PMID 21063030
- LMOD1: PMID 20864642
- LRRK2: PMID 20864642
- LTF: PMID 21063030
- MAOA: PMID 21063030
- MAOB: PMID 21063030
- MED1: PMID 22138541
- MED14: PMID 22138541
- MED16: PMID 22138541
- MED17: PMID 22138541
- MED4: PMID 22138541
- MIR21: PMID 21063030
- MTA1: PMID 22138541
- MTA2: PMID 22138541
- MYLIP: PMID 20864642
- NCOA1: PMID 22138541
- NCOA6: PMID 22138541
- NCOR1 (nuclear receptor corepressor 1): PMID 22138541
- NDNF: PMID 20864642
- NEDD4L: PMID 20864642
- NEFM: PMID 20864642
- NR1D2: PMID 22138541
- NR2C1: PMID 22138541
- NR2C2: PMID 22138541
- NR2F2: PMID 22138541
- NR2F6 (nuclear receptor subfamily 2 group F member 6): PMID 22138541
- NR3C1: PMID 22138541
- NR3C2: PMID 22138541
- NR4A1: PMID 22138541
- NR5A1: PMID 17519303
- NRP1: PMID 21063030
- NTRK3: PMID 21063030
- OLFM4: PMID 21048224
- OSR2: PMID 20864642
- PAPPA: PMID 21063030
- PAX2 (paired box 2): PMID 22473392
- PGR: PMID 20864642, 21232532
- PLA2G2A: PMID 25446850
- PLXNC1: PMID 20864642
- PRL: PMID 11925390
- PRLR: PMID 20864642
- PTGER2: PMID 19407222
- PTGER4: PMID 19407222
- PTGFR (prostaglandin F receptor): PMID 25446850
- PTGS2: PMID 25446850
- RARB: PMID 22138541
- RASGRP1: PMID 20864642
- RASL11A: PMID 20864642
- RBPJ (recombination signal binding protein for immunoglobulin kappa J region): PMID 22138541
- RGS4: PMID 20864642
- RORB: PMID 20864642
- RXFP1: PMID 21063030
- SCGB3A1 (secretoglobin family 3A member 1): PMID 21063030
- SELENOP: PMID 20864642
- SLC16A6: PMID 20864642
- SLC1A1: PMID 21063030
- SLC20A1 (solute carrier family 20 member 1): PMID 20864642
- SLC40A1: PMID 20864642
- SLC7A8: PMID 20864642
- SMPDL3A: PMID 20864642
- SPARCL1: PMID 20864642
- SRD5A1: PMID 21232532, 23183084
- SRD5A2: PMID 21232532
- SST: PMID 21063030
- STC2: PMID 20864642
- SUCLG2: PMID 23284138
- SULF2: PMID 20864642, 21063030
- TACSTD2 (tumor associated calcium signal transducer 2): PMID 20864642
- TAGLN: PMID 21063030
- TGFB2: PMID 20864642
- THRA: PMID 22138541
- TMT1A (thiol methyltransferase 1A): PMID 20864642
- TNC: PMID 20864642
- TOB1: PMID 21063030
- TRH: PMID 21063030
- TXNIP: PMID 21063030
- UST: PMID 20864642
- VCAN: PMID 21063030
